Organism: Sus scrofa
Source: Gene Ontology annotations
Aspect: molecular function
Evidence codes: IBA biological aspect of ancestor; IEA electronic annotation; ISS sequence or structural similarity

Genes annotated directly (5):
- C3 (complement C3): enables, ISS
- FCN2 (ficolin 2): enables, IBA; IEA
- GP2 (glycoprotein 2): enables, IEA
- TOPORS (TOP1 binding arginine/serine rich protein, E3 ubiquitin ligase): enables, IEA
- TSPAN4 (tetraspanin 4): enables, IEA

Genes annotated directly: enables, IBA (32):
A0A8W4FI53, A0A8W4F8U6, A0A8W4FA34, LOC100125542, A0A8W4F7N5, A0A8W4FMG3, A0A8W4F807, A0A8W4F6L3, A0A287AP28, IGHM, FCN1, A0A8W4FEL9, A0A287BRE1, A0A8W4FQ38, A0A8W4FGI9, A0A8W4FMI6, IGLL1, P01846, A0A8W4FDG3, A0A8W4FC67, A0A286ZJL9, A0A286ZJZ7, A0A287BAB3, A0A5G2QXT5, A0A286ZSX6,
A0A8W4FJA1, A0A286ZIM1, A0A8W4FC15, A0A8W4FGK7, A0A8W4FEK6, A0A0A0MY58, A0A8W4FHQ3

Further genes annotated to more specific terms (29):
- A0A286ZQU8
- A0A287A084
- A0A287B0I9
- A0A8W4FKN7
- B2M (beta-2-microglobulin)
- CD1.1
- CD1B
- CD1D (CD1d molecule)
- CD1E (CD1e molecule)
- DHCR24 (24-dehydrocholesterol reductase)
- F1S6S7
- F1S6X6
- HLA-DOB
- I3LDG6
- I3LI31
- I3LSR8
- K7GLN3
- KLRD1 (killer cell lectin like receptor D1)
- LCK (LCK proto-oncogene, Src family tyrosine kinase)
- MAML1 (mastermind like transcriptional coactivator 1)
- P15980
- P15981
- P15983
- PPP2R1A (protein phosphatase 2 scaffold subunit Aalpha)
- PSAP (prosaposin)
- SLA-DQB1
- TAP1 (transporter 1, ATP binding cassette subfamily B member)
- TAP2 (transporter 2, ATP binding cassette subfamily B member)
- TAPBP (TAP binding protein)

GO term: antigen binding
Binding to an antigen, any substance which is capable of inducing a specific immune response and of reacting with the products of that response, the specific antibody or specifically sensitized T-lymphocytes, or both. Binding may counteract the biological activity of the antigen. Antigen binding by an MHC protein complex allows the antigen to be displayed to a T cell or NK cell.
Identifier: GO:0003823
Parent terms: is a binding
Child terms with annotated genes: lipid antigen binding (5); peptide antigen binding (21); protein antigen binding (3)
